# endothelium of renal artery

Organism: Mus musculus
Source: Alliance of Genome Resources curated wild-type expression
Aspect: anatomical structure

Genes expressed here (12):
- Rassf9 (Ras association (RalGDS/AF-6) domain family (N-terminal) member 9): (TS26, RNA in situ)
- Ptp4a3 (protein tyrosine phosphatase 4a3): (TS28, RNA in situ)
- Clu (clusterin): (TS28, RNA in situ)
- Tek (TEK receptor tyrosine kinase): (TS27, RNA in situ) PMID:10446940
- Mgp (matrix Gla protein): (TS28, RNA in situ); (TS26, RNA in situ)
- Heyl (hairy/enhancer-of-split related with YRPW motif-like): (TS23, RNA in situ)
- Vim (vimentin): (TS28, RNA in situ)
- Zfp87 (zinc finger protein 87): (TS28, RNA in situ)
- Ostf1 (osteoclast stimulating factor 1): (TS28, knock-in reporter) PMID:28936620
- Depp1 (DEPP1 autophagy regulator): (TS26, RNA in situ)
- Fblim1 (filamin binding LIM protein 1): (TS27, RNA in situ)
- Nuak1 (NUAK family, SNF1-like kinase, 1): (TS28, RNA in situ)

Identifier: EMAPA:29995
Parent terms: part of renal artery
